glycerophosphodiester transmembrane transport
Escherichia coli K-12, Gene Ontology annotations

The process in which a glycerophosphodiester is transported across a membrane. Glycerophosphodiesters are small molecules composed of glycerol-3-phosphate and an alcohol, for example, glycerophosphoinositol.

Identifier: GO:0001407
Parent terms: is a organophosphate ester transport; is a transmembrane transport
Aspect: biological process
Evidence codes: IBA biological aspect of ancestor; IDA direct assay

Genes annotated directly (3):
- ugpB (sn-glycerol 3-phosphate ABC transporter periplasmic binding protein): acts upstream of or within, IDA PMID:23013274; IDA PMID:2842304 | involved in, IBA
- ugpC (sn-glycerol 3-phosphate ABC transporter ATP binding subunit): acts upstream of or within, IDA PMID:2842304 | involved in, IBA
- ugpA (sn-glycerol 3-phosphate ABC transporter membrane subunit UgpA): acts upstream of or within, IDA PMID:2842304
